Organism: Homo sapiens
Source: Harmonizome dataset HMDB Metabolites of Enzymes
Set type: metabolite
Association: protein-metabolite associations by manual literature curation
Measurement: association by literature curation

Genes (34):
- APOA1 (apolipoprotein A1)
- APOA4 (apolipoprotein A4)
- APOA5 (apolipoprotein A5)
- APOB (apolipoprotein B)
- APOC3 (apolipoprotein C3)
- APOE (apolipoprotein E)
- CD36 (CD36 molecule (CD36 blood group))
- CEL (carboxyl ester lipase)
- CES1 (carboxylesterase 1)
- CETP (cholesteryl ester transfer protein)
- CPT1A (carnitine palmitoyltransferase 1A)
- CPT1B (carnitine palmitoyltransferase 1B)
- CPT2 (carnitine palmitoyltransferase 2)
- DGAT1 (diacylglycerol O-acyltransferase 1)
- DGAT2 (diacylglycerol O-acyltransferase 2)
- LIPA (lipase A, lysosomal acid type)
- LIPC (lipase C, hepatic type)
- LIPE (lipase E, hormone sensitive type)
- LIPF (lipase F, gastric type)
- LIPG (lipase G, endothelial type)
- LPL (lipoprotein lipase)
- MGLL (monoglyceride lipase)
- MOGAT1 (monoacylglycerol O-acyltransferase 1)
- MOGAT2 (monoacylglycerol O-acyltransferase 2)
- MOGAT3 (monoacylglycerol O-acyltransferase 3)
- MTTP (microsomal triglyceride transfer protein)
- P4HB (prolyl 4-hydroxylase subunit beta)
- PLB1 (phospholipase B1)
- PNLIP (pancreatic lipase)
- PNLIPRP1 (pancreatic lipase related protein 1)
- PNLIPRP2 (pancreatic lipase related protein 2 (gene/pseudogene))
- PNPLA3 (patatin like domain 3, 1-acylglycerol-3-phosphate O-acyltransferase)
- PNPLA4 (patatin like domain 4, phospholipase and triacylglycerol lipase)
- SLC27A1 (solute carrier family 27 member 1)

Gene list: TG(22:1(13Z)/24:1(15Z)/20:2n6)
Link: http://www.hmdb.ca/metabolites/HMDB51650
